# T cell chemotaxis

Organism: Canis lupus familiaris
Source: Gene Ontology annotations
Aspect: biological process
Evidence codes: IBA biological aspect of ancestor; IEA electronic annotation; ISS sequence or structural similarity

The directed movement of a T cell in response to an external stimulus. A T cell is a type of lymphocyte whose defining characteristic is the expression of a T cell receptor complex.

Genes annotated directly (2):
- CXCL16 (C-X-C motif chemokine ligand 16): involved in, IBA; IEA
- CCL3 (chemokine (C-C motif) ligand 3): involved in, ISS

Genes annotated directly: involved in, IEA (6):
- CXCL10 (C-X-C motif chemokine ligand 10)
- CXCL11 (C-X-C motif chemokine ligand 11)
- SLC12A2 (solute carrier family 12 member 2)
- PLEC (plectin)
- CCL26 (C-C motif chemokine ligand 26)
- GPR183 (G protein-coupled receptor 183)

Further genes annotated to more specific terms (1):
CCR2

Identifier: GO:0010818
Synonyms: T-cell chemotaxis
Parent terms: is a lymphocyte chemotaxis; is a T cell migration
Child terms with annotated genes: T-helper 17 cell chemotaxis (1)
